# TOP2B (DNA topoisomerase II beta)

Organism: Homo sapiens
Source: RegNetwork

Targets (12):
CD3E, CSNK2B, HDAC1, MAPK3, RUNX1, SUMO1, TOP2A, TOP2B, TOPBP1, TP53, XPO1, XRCC5
